Phenotype: Aplasia of the 2nd metacarpal
Species: Homo sapiens
Database: Human Phenotype Ontology gene annotations
Description: Absence of the second long bone of the hand.
Identifier: HP:0010037
Synonyms: Absent 2nd long bone of hand
Parent terms: is a Aplasia/Hypoplasia of the 2nd metacarpal; is a Aplasia of metacarpal bones

Genes with this phenotype in their diseases (1):
- GLI3 (GLI family zinc finger 3): Isolated tibial hemimelia (ORPHA:93322, occasional)
